Med6 (mediator complex subunit 6)
Mus musculus, TFLink, small-scale evidence

Targets (1):
- Fabp4 (fatty acid binding protein 4, adipocyte): inferred by curator [TRRUST]; PMID 20194623, 29087512
